SIRT1
Homo sapiens, Harmonizome dataset Pathway Commons Protein-Protein Interactions

sirtuin 1. This gene encodes a member of the sirtuin family of proteins, homologs to the yeast Sir2 protein. Members of the sirtuin family are characterized by a sirtuin core domain and grouped into four classes. The functions of human sirtuins have not yet been determined; however, yeast sirtuin proteins are known to regulate epigenetic gene silencing and suppress recombination of rDNA. Studies suggest that the human sirtuins may function as intracellular regulatory proteins with mono-ADP-ribosyltransferase activity. The protein encoded by this gene is included in class I of the sirtuin family. Alternative splicing results in multiple transcript variants. [provided by RefSeq, Dec 2008] (NCBI Entrez Gene Database, 23411)

Link: http://www.ncbi.nlm.nih.gov/gene/23411
Set type: interacting protein
Association: protein-protein associations from low-throughput or high-throughput protein-protein interaction data
Measurement: association by data aggregation

Genes (326):
FOXO3, SREBF1, USP27X, KYNU, H2AC20, CAP1, HNF4A, PUS7, EP300, ZEB1, HNRNPUL1, SUPT20H, WDR70, TADA3, CNOT1, GAPDH, H2AC21, PML, HDAC2, FASN, DCAF16, TADA1, JUND, SP1, AKIRIN2,
H2AX, HSP90AB1, FOXO1, TAF6L, MAPK8, PSMA2, NCOA2, HNRNPH3, USP9Y, ATXN7L2, AHCY, ELL3, YBX1, KAT2B, SART1, TAF2, RELA, H2BC9, H2BC5, RBM25, PIAS4, GABARAPL1, NUDT21, ACACA, ACSS2,
H2AC7, RSL1D1, CIITA, H2AC14, KAT5, DVL3, H1-5, CREBBP, TSPYL1, POFUT2, ATG7, TPM4, CTTN, VHL, CSNK2B, WDR77, PCNA, CMYA5, KPNA3, C1QBP, LAMA3, RARA, HNRNPK, TAF1D, NFKB1,
NUDCD2, PREPL, PPARA, ARHGAP29, SUPT7L, SET, BMAL1, MCF2L2, AFF4, AKT1, HSF1, HDAC4, TP53, ENY2, NPM1, EDIL3, H2BC13, JAK1, MRE11, CTNNB1, AURKB, HCFC2, SGF29, EED, KRT79,
PDCD1, NOP14, H2AC4, STK4, VDR, CHCHD2, DIAPH3, KPNA2, LANCL1, USP22, AGO1, SIRT2, HSPA1L, DGKA, SSR1, CDCA8, DVL1, ESR1, UBC, RUVBL2, ZBTB7A, SLC25A5, EEF1G, SPDL1, UGDH,
HES1, CDKL1, HSPA9, TMEM33, HSPA4, BHLHE41, ATG5, SHTN1, RPL17, MLLT1, MYC, ING2, BCL11A, TAF1C, NOC4L, DOT1L, NEDD8, RRP8, LTA4H, CDK6, H2AC19, H2BC15, EEF1A1, SUPT3H, TRIM28,
CHD3, SLC25A3, TARBP2, SART3, H3C15, RPS27L, WRN, DNAJA2, HCFC1, H2BC21, ATXN7L3, FOS, AHCYL2, NCOR1, CACNA1C, PIAS3, HEY2, PSMA4, APEX1, MLLT3, DNMT3B, NR0B2, RAP1A, NBN, CDK1,
DYRK3, FBXO3, MYOD1, TAF5L, H2BC12, RECQL4, NR1H4, NOS3, ZNF579, TP73, ING1, HSPA5, UBE2O, FBN2, TBP, FKBP1A, USP11, CCNT1, H2BC17, TADA2B, HSP90AA1, SATB1, MRPS7, ARRB2, PSME3,
PSMA7, CSNK2A1, ATXN7L3B, MTOR, NR1H3, H3C2, RPS3, GTF2A1, HIC1, CLOCK, TAF9, MEF2C, SMARCD2, POP1, EIF2B4, H2AZ1, NMNAT1, H3-3A, KCNA5, SND1, XRCC6, TAF1A, H3-4, RPL38, SLC25A13,
H2BC11, TP63, H2AC6, H2BC14, ZFP91, KCNA4, SKI, EBNA1BP2, TULP3, H2BC7, DEDD, XPA, ITPK1, CREBZF, TSLIG3A, PPARGC1A, MAP2K4, PIK3R1, HNF1A, AR, STAT3, NHLH2, E2F1, FHL2, H2BC1,
YBX3, DNMT1, PSMB5, SETD7, MAP1LC3B, IRS1, SRRM2, RB1, KIF7, TLE1, ESRRA, SUZ12, NAT10, HSPD1, SUV39H1, PIP5K1A, IRS2, AKIP1, CDK9, AASDHPPT, SMAD7, KLHL23, H2AB1, KAT2A, PAPOLA,
RPTOR, DVL2, RAD50, CREB1, SLC25A6, ZNF346, SYNCRIP, UVSSA, SERPINB4, H4C6, CCNB1, RPS19BP1, CSNK2A2, ECT2, IQCB1, SNW1, ZNHIT6, PRMT5, IPO9, DYNC1H1, ATP1A1, TAF1B, FOXO4, H2BC26, CNOT10,
SCNM1, MECOM, AHCYL1, EZH2, MAPT, RBP1, JUN, PPM1G, TSC2, H2BC12L, ARID4B, DYRK1A, PICALM, DICER1, MYCN, DDOST, TRRAP, H2BC3, NR1H2, KAT8, PIAS2, ELAVL1, RPL23, NCOR2, KCNAB2,
PHLDB3
